GO term: SMC loading complex
Species: Rattus norvegicus
Database: Gene Ontology annotations
Description: A protein complex required for the loading of a structural maintenance of chromosome (SMC) complex, such as cohesin, condensin or SMC5/SMC6, onto DNA. Appears to be eukaryotically conserved.
Identifier: GO:0032116
Parent terms: is a nuclear protein-containing complex
Child terms with annotated genes: Scc2-Scc4 cohesin loading complex (2)
Aspect: cellular component
Evidence codes: IEA electronic annotation; ISO sequence orthology

Genes annotated directly (2):
- Mau2 (MAU2 sister chromatid cohesion factor): part of, IEA; ISO
- Nipbl (NIPBL, cohesin loading factor): part of, IEA; ISO
